Organism: Homo sapiens
Source: Enrichr
Each entry lists genes read from a pathway figure of a published paper.

## PMC7019732 F6
Genes: MAVS, TRAF5, TBK1, TRAF6, IRF3, TRAF2, TANK

## PMC6348405 F4
Genes: CBS, MTHFD2, PSAT1, SHMT2, CTH, PHGDH, PSPH

## PMC7873640 F1
Genes: SMAD3, SMAD2, TF, SMAD4, TRF, GRB2, SMAD7, MTOR

## PMC7060963 F5
Genes: RYR2, RHO, TP53, TNF, INA, L1CAM

## PMC3707630 F7
Genes: SRC, CD74, MIF, RHO, CD44

## PMC6896241 F1
Genes: SHH, SMO, MYC, NANOG, GLI2, KIF7

## PMC7833428 F6
Genes: SRC, GRB2, PEPD, EGFR, SHE, IGF1R

## PMC4370503 F1
Genes: VIT, RXRA, VDR, RXRB, CDX2

## PMC6952810 F2
Genes: SMAD3, SMAD2, TF, SMAD4, TRF, SMAD7, TGFBR1, TGFBR2

## PMC6849114 F6
Genes: NOTCH1, MCIDAS, FOXJ1, NOTO, CCNO

## PMC7096354 F4
Genes: SFRP5, KRT33B, MAP3K4, MLANA, CYP11B2, CYP11B1, SIK1, RUNX1T1

## PMC7491459 F3
Genes: TGFB1, SMAD3, SMAD2, ACE, ADAM17, TGFBRAP1, HBEGF, EGFR

## PMC7968318 F4
Genes: ZEB1, YTHDF3, ID2, MYC, CDK1, TNF, GATA3, VIRMA

## PMC7039855 F1
Genes: RHOA, BCL9, GSK3B, JUN, APC, TNKS, RAC1

## PMC7461207 F3
Genes: BMP2, SMAD1, FOS, TRPV4, RUNX2

## PMC7918075 F4
Genes: SRC, STAT3, TYK2, JAK1, JAK2

## PMC7331943 F3
Genes: PC, PCX, ACTN1, PDK4, CD36, C2, AURKB, C3

## PMC7229901 F1
Genes: CD86, CD80, CTLA4, AREG, TIGIT

## PMC7796017 F1
Genes: PLP2, PTEN, PDK1, MTOR, FOXO1

## PMC6916690 F2
Genes: CDH1, RAC1, TNF, ELK1, MTOR, EGFR

## PMC7096478 F7
Genes: NOTCH1, JAG1, CD4, APC, HES1

## PMC4435535 F2
Genes: IL1B, TG, PRDM16, UCP1, HES1

## PMC7918973 F1
Genes: NQO1, MAF, GCLC, KEAP1, GCLM

## PMC7601167 F1
Genes: CDK6, PIK3CA, CDK4, MMUT, MTOR

## PMC7565554 F1
Genes: PRR5, MLST8, RICTOR, DEPTOR, MTOR

## PMC8059748 F1
Genes: RHEB, BAD, PLP2, PTEN, TSC2, TSC1, MTOR

## PMC7407683 F5
Genes: SOX2, TRPC3, PTEN, NANOG, HIF1A

## PMC7353012 F3
Genes: ZEB1, ZEB2, LMTK3, ESR1, MTOR, FOXO3, EZH2, DUSP7

## PMC6501144 F2
Genes: TLR2, MYD88, TRAF6, ATM, TLR6, TLR3

## PMC7346062 F5
Genes: AKT3, AKT1, TRP63, AKT2, MDM2, TP63

## PMC7905081 F1
Genes: LATS2, LATS1, TAFAZZIN, MST1, NF2, AMOT, SAV1

## PMC7137347 F1
Genes: SMAD3, SMAD2, SOX2, SMAD4, SIRT6, NANOG, NODAL

## PMC6584781 F1
Genes: TG, STAT3, VEGFC, FOS, IL6R, MMP9, ELK1

## PMC7859115 F3
Genes: ATG16L1, ATG101, ULK1, MTOR, ATG5, ATG13, ATG12

## PMC7432215 F2
Genes: CASP9, APAF1, BAX, CASP3, FADD, BID

## PMC8040296 F7
Genes: TH, IRS1, MYC, TNC, OSM

## PMC7792207 F3
Genes: CD40, TRAF3, TRAF2, MAP3K14, RELB

## PMC7930375 F1
Genes: VIT, CYP27B1, VDR, CD4, CYP2R1

## PMC6920770 F4
Genes: MMP2, PTEN, RAC1, MMP9, MTOR

## PMC6942871 F6
Genes: SOCS3, ARF4, STAT3, PTEN, BMF, GNAI2


Collection: PFOCR Pathways 2023
